Organism: Mus musculus
Source: Gene Ontology annotations
Aspect: biological process
Evidence codes: IMP mutant phenotype

Genes annotated directly (5):
- Ahr (aryl-hydrocarbon receptor): involved in, IMP PMID:14644620
- Ctnnd1 (catenin delta 1): acts upstream of or within, IMP (occurs in metanephros) PMID:21521738
- Kirrel3 (kirre like nephrin family adhesion molecule 3): acts upstream of or within, IMP PMID:23637329
- Mef2c (myocyte enhancer factor 2C): involved in, IMP PMID:20181743
- Mtss1 (MTSS I-BAR domain containing 1): involved in, IMP PMID:20181743

Further genes annotated to more specific terms (6):
Notch3, Bmp4, Pdgfrb, Notch2, Tcf21, Pdgfra

GO term: glomerulus morphogenesis
The process in which the anatomical structures of the glomerulus are generated and organized. The glomerulus is a capillary tuft surrounded by Bowman's capsule in nephrons of the vertebrate kidney.
Identifier: GO:0072102
Parent terms: is a anatomical structure morphogenesis; part of glomerulus development
Child terms with annotated genes: glomerulus vasculature morphogenesis (6); metanephric glomerulus morphogenesis (3)
